# oligopeptide transmembrane transporter activity

Organism: Sus scrofa
Source: Gene Ontology annotations
Aspect: molecular function
Evidence codes: IEA electronic annotation

Enables the transfer of oligopeptides from one side of a membrane to the other. Oligopeptides are molecules that contain a small number (2 to 20) of amino-acid residues connected by peptide linkages.

Genes annotated directly (2):
- SLC15A1 (solute carrier family 15 member 1): enables, IEA
- SLC15A2 (solute carrier family 15 member 2): enables, IEA

Further genes annotated to more specific terms (10):
ABCB10, ABCB9, ABCC1, ABCC5, GJA1, MFSD1, SLC15A3, SLC15A4, SLC25A39, SLC25A40

Identifier: GO:0035673
Parent terms: is a transmembrane transporter activity
Child terms with annotated genes: ABC-type oligopeptide transporter activity (2); tripeptide transmembrane transporter activity (5); dipeptide transmembrane transporter activity (4)
